GO term: transcription antitermination factor activity, DNA binding
Species: Aspergillus nidulans FGSC A4
Database: Gene Ontology annotations
Description: Binds to DNA, typically within region of the promoter and transcribed region, to promote readthrough of a transcription termination site and thus extending the length of the RNA transcript produced. Examples of antitermination factors which bind DNA include the lambda Q protein.
Identifier: GO:0001073
Synonyms: DNA binding transcription antitermination factor activity
Parent terms: is a transcription regulator activity
Aspect: molecular function
Evidence codes: IEA electronic annotation

Genes annotated directly (1):
- spt6 (chromatin-remodeling histone chaperone SPT6): enables, IEA
